# Cardiomyopathy_Myocardial tissue_GSE5406

Organism: Homo sapiens
Source: Harmonizome dataset GEO Signatures of Differentially Expressed Genes for Diseases
Set type: disease perturbation
Association: gene-disease associations by differential expression of gene following disease perturbation
Measurement: gene expression by microarray

Increased expression (300):
HMGN2, SBSPON, FBXO4, TRMT5, PRMT2, ZNF750, RAB3B, EZH2, FETUB, GPR37, GOLGA1, ELAPOR1, SCG3, BTC, TPI1, H2AC11, SLC4A10, MMP3, GPC5, STK38, NFE2L3, R3HCC1, MAGEB4, PCDHA12, EIF4G2,
NACA2, CEACAM8, ASTN1, TLK1, CNOT4, ZBTB6, DOC2A, TLL1, KIF25, ZNF484, PDE6C, GTPBP10, VPS41, TLE1, KCNK15, MBD1, HTR2C, GK, EXOC7, CPT2, MYT1L, MAP3K9, ERP44, VEZT, TMOD3,
MSTN, EIF3F, IPCEF1, MAP2K5, SLC16A5, SLCO4C1, ACOX1, C9, SVEP1, ZNF623, ZNF516, GBA1, PTPRZ1, HPS1, RBM10, PRKAB1, PDE8A, WHRN, MYO1B, COL2A1, COL4A6, SLC25A17, ZMYM5, GLE1, ASPM,
SLC23A2, CRISP3, C8A, ODC1, TRMT2B, COPS7A, MAGEA6, TRMT9B, JAKMIP2, PTGDR, ZNF573, MKRN3, AP2B1, HES2, ATP4B, CREBBP, GCC1, LRRN2, TTTY1, FGF1, MGC4859, STMN3, KCNJ6, CAMK2G, EVPL,
APBA2, LAMA4, H3C2, RAD51AP1, NME6, ZNF250, KIF11, SLC17A6, HMGCL, RXRB, MRM2, IL12B, GPR161, SMYD5, MED12, NEK2, OR2F1, DOCK10, TTLL1, ZFY, PADI4, NAA16, RFPL1, ERO1A, ZNF675,
PIK3R4, CLEC2D, TTC23, OR2AK2, CCKBR, RGS17, ATP8B2, GM2A, CDKL1, COL8A1, LTBP1, APPBP2, GNRH1, GRP, TRDV3, CSTF2, EVL, KRT24, SLC22A3, ZNF804A, NUDT13, HLCS, WNT7A, RBM12B, ZNF813,
CTAGE9, NSMCE2, GPR107, ZNF197, SF1, RFC1, RASGRF1, TMPRSS3, RDH11, NYX, TARBP1, PSG3, HEMK2, WNT9A, ESM1, ZNF334, NPHP4, UPB1, H2BC3, GPATCH8, ASIC3, KRT20, EXOSC2, IGF2BP3, TM9SF4,
SCUBE2, TGFBR1, SLC67A2, H2AC16, SLIT3, ZNF141, ANO3, KRT18P38, MAGED2, MAP3K13, HLA-DQB2, HRH4, SERPINB5, ADIPOR2, SYCE1L, GLRX, SLC35F5, TAB1, ELP3, RNF40, PMP2, ARHGAP32, CLDN14, HS3ST3B1, CYP2R1,
SRD5A3, RABEPK, ZNF419, KLK2, ADORA2A, KAZALD1, PTK2B, MAGEB3, ZMYM4, KCNH6, VDR, DELE1, MIS18BP1, C1RL, BIRC5, TK2, SMG6, RPL7, CRACDL, GRIA1, ADORA2B, POU2F3, PHF7, HEXA, NUFIP1P1,
TEX12, IGLV6-57, MPI, SST, TXK, CYP1A2, C1QTNF3, TDRD3, XPNPEP1, BRIP1, TAPBP, SLC35A3, ATP9B, LY6H, NCAPG, SNTB1, TDP1, OR7E24, YARS2, TMEM231, FOXN2, EEF1AKMT3, CD24, CELSR1, PBK,
SYCP1, RNFT1, PER2, NUP37, DLEU2L, DNAH7, G6PC1, MAPK13, ERCC6L, PKD2L2, ABCD4, TRAPPC2L, ERAP1, ACAP2, INPP5D, SLC10A2, MMP7, DNAJC28, MAP7, SLC60A2, RAD54L, RYR1, PLEKHH2, PCSK6, TUBA8,
HAO2, ZNF688, ABL2, AANAT, ITPR2, STMN2, CORO2B, CDH4, SKIL, RAB35, AP3M2, CALCB, LATS1, ENPEP, AKR7A3, CCDC85A, NLRX1, TTF2, CREB5, ATRNL1, ASMT, PSCA, RPE, GNRH2, TPPP3

Decreased expression (300):
PTHLH, KLRC4, UGT2A3, LAMB4, KCNV1, KCNT2, NUP160, PTGER3, CEP152, ANP32A-IT1, PALS2, SI, ZKSCAN5, ZDHHC3, SLC7A5P2, SUSD5, DAZ2, AQP4, WDHD1, COBLL1, E2F8, LRRTM4, RAG2, SOS1, CYP7A1,
KITLG, MUC4, RAD1, HPGD, FUT9, ST7, HAS2, AASS, PHF14, TMEFF1, PPP3CC, C1orf21, CNTN6, ZNF143, CDK13, IGFBP1, CDH12, ALDH8A1, ARL15, ZBTB40, TRAF3IP2, ENTR1, IFT81, KLHL23, AOX1,
GPLD1, HNRNPA3P1, ITPK1, REL, IL6R, PHF20L1, TAF13, KIF2A, FGF22, RAB5A, ADGRL1, AKAP7, RAD51B, NCLN, CACTIN, LRP4, THOC5, MFAP3, OTUD4, GART, IFNA2, SALL1, NIP7, TOX, FAM89B,
SLC13A1, ZNF682, PTPRJ, RBL2, CSPP1, KRTAP2-4, SCRT1, LNPEP, TAF6L, ACADL, AREG, DNAJC16, SMIM2, GREB1, DLGAP1, CYP24A1, SAMD14, MMP16, CEP55, SORCS3, USH2A, ARSJ, FOXL2, SLC4A8, LPIN1,
GABPB1-IT1, GLS, STOX1, GNMT, HMOX2, DSC2, HMBS, TMPO, EIF4EBP2, SNRPB, MALT1, STK24, TSGA10, SLC6A14, ZFX, AGBL3, PDX1, IRGC, H2AC4, WASL, MFAP3L, SAP30, OVOL2, COL19A1, HEXIM1,
SMAD5, STEAP3, GH1, EFCAB11, MMP24, PPFIA1, PON3, CASP6, AKAP8, SLC4A7, ZMYND8, BRD3OS, ZNF667, GABRA5, MAP2K1, NKX3-1, LPCAT4, RPA4, AQP3, PPP4R3B, CAPN11, KCND3, LCOR, INSL4, RUNDC3B,
SULT2A1, SUN2, CCDC121, YIPF6, LAX1, RAB11FIP4, CRH, MAB21L2, MOG, MBNL3, SMPD2, ADRA1A, CLDN8, KDM6B, SLC1A1, CHN2, MBD2, KIF23, CDC14A, SNORA21, CSF1, TRPC5, NPAS2, DZIP1, EPN3,
SYNJ1, SLC16A10, PARVA, POLRMT, CILK1, RANGAP1, GKN1, MARK3, ZNF609, NEFH, DHRS2, CAPZA1, PSAT1, RASSF8, ARID3A, JTB, MFHAS1, PTPN22, CACNB1, COX5AP1, IL36RN, CLCA3P, CEP43, PDE4A, ING1,
CBS, AFF1, NMUR1, IL7, CADPS2, IGHG1, TBC1D25, CDYL, STS, CDC6, ACSM1, TSPYL2, AURKA, SREBF1, MYOT, LIG3, RXRA, PTH1R, VASH2, UBFD1, ASXL1, ICOS, IFRD2, PSME4, LRTM2,
NUFIP1, ADAM28, SPAG11A, ZNF780B, ABCD2, ATP2A2, VCPIP1, L2HGDH, DTWD1, MRPS11P1, PDE4D, MTCH1, GAB1, ERO1B, MTFR1, TEKT2, OR2H1, TRAPPC3, TUBA3C, PVR, ACAT2, MYO1E, CALCA, ST18, RPSAP20,
RIPK2, FOSL2, MYO5A, TBC1D5, CELF1, H2BC6, EIF2S1, ZNF318, CLTB, BRAP, RNF8, GNL3L, SEPTIN4, DPYS, STRA13, AJAP1, PBOV1, SLC6A9, LRP1B, BICRA, PDHA2, UBE2I, KRTAP1-1, UBE3A, CCHCR1,
SBNO1, MSX2, APCS, SH2D3A, BCL7B, ACSS3, GULP1, SLC5A12, ERG, CHRNB4, BAD, DAG1, DUSP13B, SYN3, LETM1, TOP3B, HRH2, ZNF652, GSE1, PCDHB17P, AGR2, CPM, CTTN, OSBPL9, POU1F1

Study: GSE5406
Link: http://www.ncbi.nlm.nih.gov/geo/query/acc.cgi?acc=GSE5406
